Disease: Neuromuscular dysphagia
Species: Homo sapiens
Database: DisGeNET, all sources
UMLS: C4025729
Class: Disease or Syndrome

Score 0.1 to 0.3 (12):
ACTA1, MAPT, NEB, TPM2, TPM3, KLHL41, FARS2, COQ2, TWNK, MYPN, SLC25A42, KBTBD13
